poly(U) RNA binding
Homo sapiens, miEAA, miRPathDB GO Molecular function mature

microRNAs (3):
hsa-miR-125b-5p, hsa-miR-708-5p, hsa-miR-877-3p
